# ZNF543 (zinc finger protein 543)

Organism: Homo sapiens
Source: ChEA3 tissue library, urinary
Content: genes co-expressed with the factor in samples of this tissue

Co-expressed genes (300):
ZNF805 ZNF460 ZNF772 MCM9 ZFP30 RNF169 ZNF529 ZNF790 RBM15 ZNF417 ZNF551 MGA ZNF283 ZNF180 POMK ZNF234 ZNF451 ZNF221 ZNF507 ZNF573 RBM12B ZNF264 ZNF567 TASOR2 EDRF1
ZNF225 RLIM ALG10B INTS6 ZNF544 ZNF45 ZNF776 ZNF530 PUS7L KLHL11 KBTBD6 ZNF749 NHLRC2 PANK3 ZNF8-ERVK3-1 ALMS1 DCP2 DGKE GDAP2 SLX4 ZNF8 ZNF546 ZNF207 ZFX MRPS30
SYDE2 ZNF792 SENP5 THADA CCNT1 ZBTB37 ZNF284 ZNF780A ZNF607 HELZ EXOC8 GPATCH2L ZNF780B GAN ZNF587B AFG2A ZFP14 ZSCAN29 MCPH1 ZNF224 USP37 ZNF549 NAA25 LINS1 ZZZ3
CCDC142 ZBTB40 FANCM GTF2IP12 PPARGC1B LIG3 TYRO3P RIF1 ZNF81 GNL3L ZNF260 CDK12 ZNF765 ZNF714 TRMT44 LSM11 ZNF121 AGO2 ZFP82 ZNF555 ZNF324 FOXK1 CPSF2 RAPGEF6 TIMM23B
ZNF568 ZNF227 RRP8 CEP97 NUP155 ZNF235 ZNF268 DICER1 DDX52 ZSCAN12 ZNF28 LCOR CEP192 TAOK1 ZNF536 DLEU1 NPAT ZNF678 NPM1P26 CCSAP MOCS3 LIMD1 LHX4 ZNF100 ALG10
REV3L ZNF461 RBM12 RP11-75A9.3 TTF2 ZNF736 ZNF107 ZNF525 FZD3 MMS22L AQR ZNF708 USP6NL ZFAND4 ZYG11B SUZ12P1 POU2F1 DR1 BIRC6 UBE3D GEN1 AP004290.1 TULP4 KRT18P31 CACUL1
ZNF566 CEP295 ZNF75D ZNF614 ZNF594 PDE12 ZNF570 CSPG4P12 ZNF548 XPO4 ACVR2B DIDO1 BRCA2 ZNF850 RBM22P4 POLR1A PRR14L SUV39H2 URB2 S100PBP NSD1 NEU3 ZNF426 NUDT19 SLC9A7
ERI2 ALG14 HACE1 JRK LRRC37A9P CRLF3 ERCC6L2 GK5 SMG1 ALOX12P2 ZNF562 EEF2K ZSCAN25 SMG1P3 ZGRF1 RP11-252A24.2 ANGEL2 KPNA6 RP11-849H4.2 CEP350 ZNF526 ZRANB3 CEP57L1 ZSCAN20 ZNF286B
ZNF254 TTC5 DPY19L3 ESR2 ZNF17 LRRC37B SELENOI CEP152 PRKDC MKRN3 ZNF37BP RC3H1 AC011406.2 RBAK ZNF845 SMG1P1 ZBTB35 STXBP4 TMED8 LATS1 NUFIP2 BAG4 RP11-210N13.1 FANCD2 WDR36
HELB TOGARAM1 ZSCAN23 ZNF584 SIX4 ZNF605 ARK2N ICE2 NRBF2P5 RP11-474L11.5 HECA BEND3 MFAP3 RP11-176H8.1 ACACA ZBTB24 RSKR MTX3 ZNF484 RP11-315D16.2 SMG1P2 RP11-124L9.1 ZKSCAN5 ZNF321P BPTF
CPLANE1 ZNF813 ZNF587 PCNX1 SMCHD1 ZNF226 MPHOSPH9 PGGT1B SOCS7 ZFYVE16 RGPD8 SLC16A10 GOLGA3 ZNF519 ARL17B DCLRE1C ZNF398 SFT2D2 SHPRH RP11-1023L17.1 BRI3BP ZNF273 ESCO2 CTDSPL2 TMEM161B
RAD51B DCAF16 ZNF586 ZNF304 CCDC144BP RP11-705C15.2 TRMT5 RICTOR RAD1 TAF1D RRN3P1 DOP1A NUP58 CCP110 DCTN5 ZNF490 ZFYVE26 PSMD10P1 ASCC3 ERCC4 ZNF286A SLC35E2A ARHGAP11B BRIP1 PROX2
